Organism: Drosophila melanogaster
Source: Alliance of Genome Resources disease annotations
Evidence codes: IEA electronic annotation

Associated genes (2):
- Mipp1 (Multiple inositol polyphosphate phosphatase 1): implicated via orthology, IEA based on MINPP1 (Hsa)
- Mipp2 (Multiple inositol polyphosphate phosphatase 2): implicated via orthology, IEA based on MINPP1 (Hsa)

Disease: pontocerebellar hypoplasia type 16
A pontocerebellar hypoplasia characterized by hypotonia and severe global developmental delay apparent from early infancy that has material basis in homozygous or compound heterozygous mutation in the MINPP1 gene on chromosome 10q23.2.
Identifier: DOID:0112333
Synonyms: PCH16
Parent terms: is a autosomal recessive disease; is a pontocerebellar hypoplasia
